Disease: combined oxidative phosphorylation deficiency 56
Species: Xenopus tropicalis
Database: Alliance of Genome Resources disease annotations
Description: A combined oxidative phosphorylation deficiency characterized by lethargy at birth, hypotonia, developmental delay, myopathy, and ptosis that has material basis in compound heterozygous mutation in the TAMM41 gene on chromosome 3p25.
Identifier: DOID:0070429
Synonyms: COXPD56; TAMM41-related condition
Parent terms: is a autosomal recessive disease; is a combined oxidative phosphorylation deficiency
Evidence codes: IEA electronic annotation

Associated genes (1):
- tamm41 (TAM41 mitochondrial translocator assembly and maintenance homolog): implicated via orthology, IEA based on TAMM41 (Hsa)
